Beijerinckia indica subsp. indica ATCC 9039: curated Gene Ontology annotations
Source: UniProt-GOA
Evidence codes: ISS sequence or structural similarity

4-hydroxythreonine-4-phosphate dehydrogenase activity (molecular function, GO:0050570)
- pdxA (4-hydroxythreonine-4-phosphate dehydrogenase): enables, ISS

glycerol kinase activity (molecular function, GO:0004370)
- glpK (Glycerol kinase): enables, ISS

cytoplasm (cellular component, GO:0005737)
- pdxA: located in, ISS

glycerol metabolic process (biological process, GO:0006071)
- glpK: involved in, ISS
